Set: Ellagic Acid
Species: Homo sapiens
Database: Harmonizome dataset DrugBank Drug Targets
Description: An organic heterotetracyclic compound resulting from the formal dimerisation of gallic acid by oxidative aromatic coupling with intramolecular lactonisation of both carboxylic acid groups of the resulting biaryl. It is found in many fruits and vegetables, including raspberries, strawberries, cranberries, and pomegranates. (Chemical Entities of Biological Interest Ontology, CHEBI_4775)
Link: http://www.drugbank.ca/drugs/DB08846
Set type: drug
Association: protein-drug associations by manual literature curation
Measurement: association by literature curation

Genes (20):
CA1, CA12, CA14, CA2, CA3, CA4, CA5A, CA5B, CA6, CA7, CA9, CSNK2A1, CYP1A1, PRKACA, PRKCA, PRKCB, SLC22A11, SLC22A6, SQLE, SYK
